Fatty Acid Beta Oxidation
Homo sapiens, miEAA, miRPathDB WikiPathways mature

microRNAs (4):
hsa-miR-1298-5p, hsa-miR-33a-5p, hsa-miR-26a-1-3p, hsa-miR-4699-5p
